Organism: Arabidopsis thaliana
Source: Gene Ontology annotations
Aspect: cellular component
Evidence codes: IEA electronic annotation; NAS non-traceable author statement; TAS traceable author statement

Genes annotated directly (4):
- ALB1 (ALBINA 1): part of, TAS PMID:15815918
- CHLI1 (P-loop containing nucleoside triphosphate hydrolases superfamily protein): part of, TAS PMID:11842180; IEA
- CHLI2: part of, TAS PMID:11842180; NAS PMID:18846282; IEA
- GUN5: part of, TAS PMID:15815918

GO term: magnesium chelatase complex
A heterotrimeric enzyme complex composed of three subunits, all of which are required for enzyme activity, which catalyzes the chelation of Mg by proto IX in an ATP-dependent manner.
Identifier: GO:0010007
Parent terms: is a catalytic complex; part of chloroplast
